Phenotype: abnormal Meckel's cartilage
Species: Xenopus tropicalis
Database: Xenbase phenotype annotations
Description: Abnormality of Meckel's cartilage.
Identifier: XPO:0100766
Synonyms: abnormality of Meckel's cartilage

Genes whose perturbation gives this phenotype (1):
- pax9 (paired box 9): CRISPR PMID:32813698
